# cannabis dependence

Organism: Caenorhabditis elegans
Source: Alliance of Genome Resources disease annotations
Evidence codes: IEA electronic annotation

A drug dependence that involves the continued use of cannabis despite problems related to use of the substance.

Associated genes (16):
- pgp-8 (P-GlycoProtein related): implicated via orthology, IEA based on ABCB1 (Hsa)
- pgp-6 (P-GlycoProtein related): implicated via orthology, IEA based on ABCB1 (Hsa)
- ace-3 (Carboxylic ester hydrolase): implicated via orthology, IEA based on ACHE (Hsa)
- pgp-7 (P-GlycoProtein related): implicated via orthology, IEA based on ABCB1 (Hsa)
- pgp-9 (P-GlycoProtein related): implicated via orthology, IEA based on ABCB1 (Hsa)
- gar-3 (Muscarinic acetylcholine receptor gar-3): implicated via orthology, IEA based on CHRM5 (Hsa)
- pgp-2 (ABC-type xenobiotic transporter): implicated via orthology, IEA based on ABCB1 (Hsa)
- ace-1 (Acetylcholinesterase 1): implicated via orthology, IEA based on ACHE (Hsa)
- pgp-12 (P-GlycoProtein related): implicated via orthology, IEA based on ABCB1 (Hsa)
- pgp-14 (P-glycoprotein 14): implicated via orthology, IEA based on ABCB1 (Hsa)
- ace-4 (Carboxylic ester hydrolase): implicated via orthology, IEA based on ACHE (Hsa)
- pgp-4 (P-GlycoProtein related): implicated via orthology, IEA based on ABCB1 (Hsa)
- cest-2.3 (Carboxylesterase type B domain-containing protein): implicated via orthology, IEA based on ACHE (Hsa)
- pgp-3 (Multidrug resistance protein pgp-3): implicated via orthology, IEA based on ABCB1 (Hsa)
- pgp-5 (P-GlycoProtein related): implicated via orthology, IEA based on ABCB1 (Hsa)
- pgp-1 (Multidrug resistance protein pgp-1): implicated via orthology, IEA based on ABCB1 (Hsa)

Identifier: DOID:1849
Synonyms: marijuana dependence
Parent terms: is a hallucinogen dependence
